Organism: Homo sapiens
Source: CellMarker 2.0
Tissue: Skeletal muscle
Condition: normal

Marker genes (1):
- AIF1 (allograft inflammatory factor 1): experiment (PMID 32396864)

Cell type: White blood cell, Skeletal muscle
Cell Ontology: CL:0000738
Papers: A Human Skeletal Muscle Atlas Identifies the Trajectories of Stem and Progenitor Cells across Development and from Human Pluripotent Stem Cells. Cell stem cell 2020 (PMID 32396864)
